# galactolipid metabolic process

Organism: Arabidopsis thaliana
Source: Gene Ontology annotations
Aspect: biological process
Evidence codes: IBA biological aspect of ancestor; IGI genetic interaction; IMP mutant phenotype

The chemical reactions and pathways involving galactolipids, any glycolipid containing one of more residues of galactose and/or N-acetylgalactosamine.

Genes annotated directly (6):
- MGD2 (monogalactosyldiacylglycerol synthase 2): acts upstream of or within, IGI with MGDC PMID:18808455
- MGDC (monogalactosyldiacylglycerol synthase type C): acts upstream of or within, IGI with MGD2 PMID:18808455; IMP PMID:18808455
- PLP6 (PATATIN-like protein 6): involved in, IBA
- PLP8 (PATATIN-like protein 8): involved in, IBA
- pPLAIIIbeta (patatin-like protein 6): acts upstream of or within, IMP PMID:21447788 | involved in, IBA
- RBL10 (RHOMBOID-like protein 10): acts upstream of or within, IMP PMID:31062431

Further genes annotated to more specific terms (11):
- AT1G56190 (Phosphoglycerate kinase family protein)
- DGD1 (UDP-Glycosyltransferase superfamily protein)
- DGD2 (digalactosyl diacylglycerol deficient 2)
- DGS1 (dgd1 suppressor 1)
- LPLAT1 (MBOAT (membrane bound O-acyl transferase) family protein)
- LPLAT2 (MBOAT (membrane bound O-acyl transferase) family protein)
- MGD1 (monogalactosyl diacylglycerol synthase 1)
- PAH1 (Lipin family protein)
- PAH2 (phosphatidic acid phosphohydrolase 2)
- PGK1 (phosphoglycerate kinase 1)
- PLDP2 (phospholipase D P2)

Identifier: GO:0019374
Synonyms: galactolipid metabolism
Parent terms: is a glycolipid metabolic process
Child terms with annotated genes: galactolipid biosynthetic process (13)
